Organism: Homo sapiens
Source: DisGeNET, all sources
Class: Anatomical Abnormality

Score 0.1 to 0.3 (23):
- ABCC6 (ATP binding cassette subfamily C member 6)
- BRAF (B-Raf proto-oncogene, serine/threonine kinase)
- ELN (elastin)
- GLA (galactosidase alpha)
- GTF2I (general transcription factor IIi)
- HLA-B (major histocompatibility complex, class I, B)
- IL12B (interleukin 12B)
- LIMK1 (LIM domain kinase 1)
- MYH7 (myosin heavy chain 7)
- ENPP1 (ectonucleotide pyrophosphatase/phosphodiesterase 1)
- PTPN11 (protein tyrosine phosphatase non-receptor type 11)
- RAF1 (Raf-1 proto-oncogene, serine/threonine kinase)
- RFC2 (replication factor C subunit 2)
- MLX (MAX dimerization protein MLX)
- CLIP2 (CAP-Gly domain containing linker protein 2)
- BAZ1B (bromodomain adjacent to zinc finger domain 1B)
- GTF2IRD1 (GTF2I repeat domain containing 1)
- TRAF3IP2 (TRAF3 interacting protein 2)
- IL17RA (interleukin 17 receptor A)
- TBL2 (transducin beta like 2)
- CLEC7A (C-type lectin domain containing 7A)
- IL17RC (interleukin 17 receptor C)
- IL17F (interleukin 17F)

Disease: Abnormal endocardium morphology
UMLS: C4021662
